host-mediated perturbation of viral transcription
Homo sapiens, Gene Ontology annotations

A process in which a host organism alters or subverts viral transcription.

Identifier: GO:0043921
Synonyms: modulation by host of viral transcription; regulation by host of viral transcription; regulation of viral transcription by host
Parent terms: is a host-mediated perturbation of viral process
Child terms with annotated genes: host-mediated suppression of viral transcription (13); host-mediated activation of viral transcription (17)
Aspect: biological process
Evidence codes: IDA direct assay

Genes annotated directly (1):
- PSMC3 (proteasome 26S subunit, ATPase 3): involved in, IDA PMID:2194290; IDA PMID:8419915

Further genes annotated to more specific terms (27):
BRD4, CCL3, CCL4, CCL5, CCNT1, CDK9, CHD1, CTDP1, EP300, HDAC1, HMGA2, HPN, INPP5K, JUN, LEF1, NUCKS1, POU2F3, REST, RRP1B, SMARCA4, SMARCB1, SNW1, SP1, TAF11, TARDBP,
TFAP4, ZNF639
